Organism: Homo sapiens
Source: Harmonizome dataset GeneRIF Biological Term Annotations
Set type: biological term
Association: gene-biological term associations from literature-supported statements describing functions of genes
Measurement: association by literature curation

Genes (12):
- ASPH (aspartate beta-hydroxylase)
- CYP11B1 (cytochrome P450 family 11 subfamily B member 1)
- CYP3A4 (cytochrome P450 family 3 subfamily A member 4)
- DBH (dopamine beta-hydroxylase)
- DRD1 (dopamine receptor D1)
- DRD2 (dopamine receptor D2)
- HAND1 (heart and neural crest derivatives expressed 1)
- IL10 (interleukin 10)
- PHOX2A (paired like homeobox 2A)
- PHOX2B (paired like homeobox 2B)
- PRKAR1B (protein kinase cAMP-dependent type I regulatory subunit beta)
- SLC6A3 (solute carrier family 6 member 3)

Set: betahydroxylase
